Organism: Rattus norvegicus
Source: PathWhiz, Enrichment Map gene sets
Note: members projected from human orthologs

Genes (3):
Cyp2d4 Cyp2c11 Cyp1a2

Pathway: Doxepin Metabolism Pathway
Identifier: PW000617
